Organism: Candida tropicalis MYA-3404
Source: Gene Ontology annotations
Aspect: cellular component
Evidence codes: IEA electronic annotation

Genes annotated directly: located in, IEA (4):
CPY1, CTRG_04251, PHM5, SRD1

Further genes annotated to more specific terms (26):
- ABG1 (Abg1p)
- ATG1 (serine/threonine protein kinase)
- BCY1 (cAMP-dependent protein kinase regulatory subunit)
- CTR1 (high-affinity Cu transporter)
- CTRG_00809 (serine/threonine protein kinase regulatory subunit)
- CTRG_01393 (uncharacterized protein)
- CTRG_02445 (uncharacterized protein)
- CTRG_03204 (uncharacterized protein)
- CTRG_04475 (phosphoinositide binding protein)
- CTRG_05951 (uncharacterized protein)
- EBP1 (Ebp1p)
- FET33 (putative oxidoreductase)
- FTR1 (high-affinity iron permease)
- LAP41 (metalloaminopeptidase)
- PMA1 (H(+)-exporting P2-type ATPase)
- ROA1 (Roa1p)
- RSP5 (NEDD4 family E3 ubiquitin-protein ligase)
- STV1 (Stv1p)
- TFP1 (H(+)-transporting V1 sector ATPase subunit A)
- TPK2 (cAMP-dependent protein kinase catalytic subunit)
- VMA10 (H(+)-transporting V1 sector ATPase subunit G)
- VMA13 (H(+)-transporting V1 sector ATPase subunit H)
- VPH1 (H(+)-transporting V0 sector ATPase subunit a)
- VPS41 (Vps41p)
- YPT72 (Rab family GTPase)
- YVC1 (Yvc1p)

GO term: vacuole
A closed structure, found only in eukaryotic cells, that is completely surrounded by unit membrane and contains liquid material. Cells contain one or several vacuoles, that may have different functions from each other. Vacuoles have a diverse array of functions. They can act as a storage organelle for nutrients or waste products, as a degradative compartment, as a cost-effective way of increasing cell size, and as a homeostatic regulator controlling both turgor pressure and pH of the cytosol.
Identifier: GO:0005773
Parent terms: is a intracellular membrane-bounded organelle; part of cytoplasm
Child terms with annotated genes: storage vacuole (12); lytic vacuole (12); vacuolar membrane (16); vacuolar lumen (5); autophagosome (2)
